endothelial cell fate specification
Rattus norvegicus, Gene Ontology annotations

The process involved in the specification of identity of an endothelial cell. Once specification has taken place, a cell will be committed to differentiate down a specific pathway if left in its normal environment.

Identifier: GO:0060847
Parent terms: is a cell fate specification; part of endothelial cell fate commitment
Child terms with annotated genes: blood vessel endothelial cell fate specification (4)
Aspect: biological process
Evidence codes: ISO sequence orthology

Genes annotated directly (1):
- Hoxa13 (homeo box A13): acts upstream of or within, ISO

Further genes annotated to more specific terms (4):
Dll1, Flvcr2, Rbpj, Sptbn4
